# fumarate transmembrane transporter activity

Organism: Arabidopsis thaliana
Source: Gene Ontology annotations
Aspect: molecular function
Evidence codes: IDA direct assay

Enables the transfer of fumarate from one side of a membrane to the other. Fumarate is a key intermediate in metabolism and is formed in the TCA cycle from succinate and converted into malate.

Genes annotated directly (1):
- AT1G68600 (aluminum activated malate transporter family protein): enables, IDA PMID:39238122

Further genes annotated to more specific terms (1):
- mSFC1 (Mitochondrial substrate carrier family protein)

Identifier: GO:0015138
Parent terms: is a C4-dicarboxylate transmembrane transporter activity
Child terms with annotated genes: succinate:fumarate antiporter activity (1)
